# peripheral nervous system myelin maintenance

Organism: Danio rerio
Source: FishEnrichr library Phenotype GeneRIF Predicted zscore
Set type: genes predicted for the term from their co-expression with genes already linked to it

Genes (75):
sptan1, mmp14b, ntn2, kdm6ba, stat3, thbs4b, notch2, fbn3, and1, park7, mmp11a, cav1, sox9a, fgfrl1b, disp1, klf6a, prdm5, col1a1b, fgf2, zeb1b, macf1a, igf1rb, hmcn2, aqp3a, ppp1r14aa,
itga8, twist3, myh10, wwtr1, il6st, zeb2a, mmp14a, fbln1, rab5aa, mmp2, col12a1b, ccdc80, ltbp3, pard6gb, ppp2r3a, vclb, vap, plxnb2a.1, igf1ra, itgav, myo1cb, col1a1a, olig2, fgfr2, dock1,
sox5, sfrp2, rock2a, wnk1b, cdon, rtn4a, gon4lb, pdgfra, lpar1, jam2a, and2, creb3l2, lama5, fgfr1a, adgra2, myo18ab, abcc6a, erbb3b, angptl2b, hes1, myo1ea, kremen1, cdc42, vim, mbpa
